ZDHHC11
Homo sapiens, Enrichr library Enrichr Submissions TF-Gene Coocurrence

Set type: genes that most often occur with a transcription factor in gene lists submitted by users
Resource: http://amp.pharm.mssm.edu/Enrichr

Genes (299):
ABAT, ADA, ADM, AHNAK, AHNAK2, AHRR, AHSA2P, AKAP12, ALDH1A3, AMT, ANK3, APOLD1, ARRDC4, ASS1, ATF3, ATF4, AURKB, B3GNT2, BACH2, BAMBI, BCL6, BCL9L, BHLHE40, BLM, BTG2,
C3, CA2, CACNA1A, CADPS2, CALB1, CAMTA1, CBX7, CCDC88B, CCL2, CCN1, CCN2, CCND1, CCR6, CDH1, CDH3, CDKN1A, CDKN1C, CEBPB, CELSR1, CELSR3, CEP72, CHD6, CHEK2, CIRBP, CLU,
COBL, COL1A1, COL5A1, COL7A1, COLEC11, CPA4, CPEB4, CREB5, CRIP1, CSTB, CTDSP2, CXCL1, CXCL10, CXCL2, CXCL3, CXCL8, CXCR4, CYP1B1, CYP21A2, DBN1, DDC, DDIT4, DDR2, DGKD, DIPK1B,
DLC1, DNAJB4, DNMT3B, DNPEP, DOCK9, DPP4, DPYSL2, DUSP1, DUSP4, DUSP5, EEF1A2, EFNA2, EFR3B, EGR1, EGR2, EGR3, EMP1, EPRS1, ERAP2, ERRFI1, F11R, F3, FADS1, FCGBP, FCGR2A,
FGFR1, FGFR3, FKBP5, FLNC, FMO4, FN1, FOS, FOSL1, FOSL2, FOXD1, FOXO1, FZD9, GADD45B, GDF15, GLS, GPR183, GPX3, GRB10, GRB7, GSDMB, H19, HELZ2, HHAT, HLA-B, HLA-C,
HLADQA1, HLADQB1, HLADRA, HLADRB1, HMGCS1, HMGCS2, HMOX1, HOOK1, HOOK2, HSPA6, HYAL1, ICAM1, ICAM5, ID1, ID2, IER3, IFIH1, IFIT3, IGFBP2, IGFBP3, IL15RA, IL7R, INAVA, INSIG1, IQGAP1,
IRF1, IRF8, IRS2, ITM2C, ITPKA, JDP2, JUN, KCNQ2, KIF11, KIF21B, KLF4, LAMB1, LFNG, LGALS12, LGALSL, LIF, LITAF, LOXL2, LRIG1, MAFB, MAL2, MAP3K8, MATN2, MCF2L, MELTF,
MGLL, MKI67, MLF2, MMP9, MRTFA, MUC1, MYO1B, NAV2, NCOA3, NDRG1, NEAT1, NEURL1, NEXN, NFIL3, NIBAN1, NNMT, NOTCH2, NR4A2, NR5A2, NRXN2, NUPR1, NUSAP1, OLFML3, OSER1, P4HA2,
PCDHB16, PCOLCE2, PDE4DIP, PDPK1, PER3, PFKFB3, PHGDH, PLAU, PLCH2, PLCL1, PLK1, PMEPA1, PNMA8A, POLR1G, POPDC1, PPARG, PPIF, PPP1R15A, PPP1R1B, PRDM1, PRG2, PRKCB, PRKCSH, PRSS23, PRXL2A,
PSMB8, PSMB9, PTGER4, PTGS2, PTK6, PTP4A3, PXDN, RASD1, RASGRP1, RETREG1, RGS2, RMI2, RNASET2, RORC, RPS6KA2, S100A10, S100A11, SCD, SELENOP, SERPINB8, SERPINE1, SGK1, SGK3, SLAMF7, SLC15A3,
SLC22A4, SLC2A3, SLC39A8, SLC7A11, SLC7A5, SLC9A3, SMAD7, SMIM29, SMPD3, SNN, SOCS1, SOCS3, SORL1, SOX4, SPP1, SPRY4, STAT1, STAT4, STMN3, SULF2, SULT1A1, SYNGR1, SYT11, TAGLN, TGFBR3,
THBS1, TNC, TNFAIP3, TNFRSF14, TNFRSF9, TPPP, TRIB1, TRPM2, TSPAN14, TTYH3, TUFT1, TXNIP, UPP1, VCAN, VDR, VSIG2, WNT4, WSB1, ZBTB16, ZBTB46, ZCCHC24, ZFP36L1, ZMIZ1, ZNF365
